GO term: 2-oxoglutarate metabolic process
Species: Macaca mulatta
Database: Gene Ontology annotations
Description: The chemical reactions and pathways involving oxoglutarate, the dianion of 2-oxoglutaric acid. It is a key constituent of the TCA cycle and a key intermediate in amino-acid metabolism.
Identifier: GO:0006103
Synonyms: 2-ketoglutarate metabolic process; 2-ketoglutarate metabolism; 2-oxoglutarate metabolism; alpha-ketoglutarate metabolic process; alpha-ketoglutarate metabolism; alpha-oxoglutarate metabolic process
Parent terms: is a dicarboxylic acid metabolic process
Child terms with annotated genes: 2-oxoglutarate decarboxylation to succinyl-CoA (3)
Aspect: biological process
Evidence codes: IBA biological aspect of ancestor; IEA electronic annotation

Genes annotated directly (3):
- DLD (dihydrolipoamide dehydrogenase): involved in, IBA
- A0A5F7ZUH3: involved in, IBA; IEA
- KGD4 (alpha-ketoglutarate dehydrogenase subunit 4): involved in, IEA; IBA

Genes annotated directly: involved in, IEA (6):
- OGDH (oxoglutarate dehydrogenase)
- L2HGDH (L-2-hydroxyglutarate dehydrogenase)
- PHYH (phytanoyl-CoA 2-hydroxylase)
- GPT2 (glutamic--pyruvic transaminase 2)
- TAT (tyrosine aminotransferase)
- IDH1 (isocitrate dehydrogenase (NADP(+)) 1)

Further genes annotated to more specific terms (1):
DLST
